Organism: Homo sapiens
Source: Harmonizome dataset COMPARTMENTS Curated Protein Localization Evidence Scores
Set type: cellular component
Association: protein-cellular component associations by integrating evidence from manual literature curation
Measurement: association by literature curation

Genes (14):
BLOC1S6, SNAPIN, BLOC1S4, BLOC1S2, BLOC1S3, BLOC1S5, DTNBP1, BLOC1S1, HPS5, HPS4, HPS6, HPS1, HPS3, KXD1

Gene set: bloc complex
Any of several protein complexes required for the biogenesis of specialized organelles of the endosomal-lysosomal system, such as melanosomes, platelet dense granules, and other related organelles; acronym for biogenesis of lysosomal-related organelles complex. (Gene Ontology, GO_0031082)
